Escherichia Coli Meningitis
Rattus norvegicus, Rat Genome Database disease ontology annotations

A form of gram-negative meningitis that tends to occur in neonates, in association with anatomical abnormalities (which feature communication between the meninges and cutaneous structures) or as OPPORTUNISTIC INFECTIONS in association with IMMUNOLOGIC DEFICIENCY SYNDROMES. In premature neonates the clinical presentation may be limited to ANOREXIA; VOMITING; lethargy; or respiratory distress. Full-term infants may have as additional features FEVER; SEIZURES; and bulging of the anterior fontanelle. (From Menkes, Textbook of Child Neurology, 5th ed, pp398-400)

Identifier: DOID:9000889
Synonyms: Escherichia coli Meningitides
Parent terms: is a Escherichia Coli Infections; is a bacterial meningitis
Evidence codes: ISO sequence orthology

Genes annotated directly (3):
- Tlr2 (toll-like receptor 2): ISO PMID:12781911
- Tlr4 (toll-like receptor 4): ISO PMID:12781911
- Tlr7 (toll-like receptor 7): ISO PMID:12781911
